# bleb (GO:0032059)

Organism: Rattus norvegicus
Source: miEAA, GO Annotations indirect mature

microRNAs (4):
- rno-miR-338-3p
- rno-miR-29c-3p
- rno-miR-21-5p
- rno-miR-293-5p
